Organism: Rattus norvegicus
Source: Gene Ontology annotations
Aspect: biological process
Evidence codes: IEA electronic annotation; ISO sequence orthology

Genes annotated directly (4):
- Scx (scleraxis bHLH transcription factor): involved in, ISO
- Sfrp2 (secreted frizzled-related protein 2): involved in, IEA; ISO
- Meox1 (mesenchyme homeobox 1): involved in, IEA; ISO
- Pax1 (paired box 1): involved in, IEA; ISO

GO term: sclerotome development
The progression of the sclerotome over time, from its initial formation to the mature structure. The sclerotome is the portion of the somite that will give rise to a vertebra.
Identifier: GO:0061056
Parent terms: is a mesenchyme development; part of somite development
